Organism: Caenorhabditis elegans
Source: Gene Ontology annotations
Aspect: biological process
Evidence codes: IBA biological aspect of ancestor; IDA direct assay; IEA electronic annotation; IMP mutant phenotype; ISS sequence or structural similarity; NAS non-traceable author statement

Genes annotated directly (61):
- aha-1 (Aryl hydrocarbon receptor nuclear translocator homolog): involved in, IDA PMID:19632181; IBA
- atf-7: involved in, IMP (happens during defense response to Gram-negative bacterium) PMID:30789901; IBA
- atfs-1: involved in, IMP (part of mitochondrial unfolded protein response) PMID:25773600; IBA
- bet-1 (Bromodomain-containing protein bet-1): involved in, IMP PMID:24349540
- bir-1 (Chromosomal passenger complex protein bir-1): involved in, IDA PMID:12682297
- cebp-1 (CCAAT/enhancer-binding protein homolog 1): involved in, IMP (occurs in intestine; part of defense response to Gram-negative bacterium) PMID:27927200; IMP (has input sek-1) PMID:27927209; IBA
- cebp-2 (CCAAT/enhancer-binding protein homolog 2): involved in, IMP PMID:26505800; IBA; IEA
- ceh-27 (Homeobox domain-containing protein): involved in, IBA; IEA; ISS PMID:9425137
- ceh-28 (Homeobox protein ceh-28): involved in, IMP PMID:25474681; IBA; IEA; ISS PMID:18161854
- ceh-37 (Homeobox domain-containing protein;Homeobox protein ceh-37): involved in, IMP PMID:14536063; IBA
- ceh-60 (Homeobox protein ceh-60): involved in, IMP PMID:30956009; IMP PMID:31675356; IBA
- crh-1 (CREB homolog crh-1): involved in, IMP PMID:21331044; IBA
- daf-19: involved in, IMP PMID:11290289; IBA
- dot-1.1 (Histone-lysine N-methyltransferase, H3 lysine-79 specific): involved in, NAS PMID:23806335
- dpl-1: involved in, NAS PMID:11463372; IBA
- efl-2: involved in, NAS PMID:11463372; IEA; IBA
- egl-27 (Egg-laying defective protein 27;GATA-type domain-containing protein): involved in, IMP (has input mab-5; occurs in QL.a; occurs in QL.p) PMID:9927605
- elpc-3 (Elongator complex protein 3): involved in, ISS
- elpc-4 (Elongator complex protein 4): involved in, ISS
- elt-3: involved in, IMP PMID:11259601; IMP PMID:18662544; IMP (has input rol-6; has input dpy-13; has input sqt-1; has input lon-3) PMID:32229533; IEA
- fax-1 (Nuclear hormone receptor family member fax-1): involved in, IMP PMID:10648229
- glp-1 (glp-1/Notch intracellular domain): involved in, IMP (has input lst-1; has input sygl-1) PMID:32196486
- ham-3 (SWI/SNF chromatin-remodeling accessory subunit 1): involved in, ISS; IBA
- hcf-1 (Host cell factor homolog hcf-1): involved in, IMP PMID:18828672
- hif-1 (Hypoxia-inducible factor 1;PAS domain-containing protein): involved in, IDA PMID:19632181; IBA
- hlh-1 (Myoblast determination protein 1 homolog): involved in, IDA PMID:19632181; IBA
- hlh-14 (Helix-loop-helix protein 14): involved in, IEA; ISS PMID:14627726
- hlh-15 (Helix-loop-helix protein 15): involved in, IEA; ISS; IBA
- hlh-2 (Helix-loop-helix protein hlh-2): involved in, IDA PMID:19632181
- hlh-30 (Helix-loop-helix protein 30): involved in, IDA PMID:19632181; IBA
- hlh-4 (Helix-loop-helix protein 4): involved in, IDA PMID:19632181; IEA
- hlh-8 (Twist-related protein): involved in, IMP PMID:9716413; IBA
- klf-1 (Kruppel-like factor 1): involved in, IMP PMID:31346165; IBA
- lag-1 (Suppressor of hairless protein homolog): involved in, IDA PMID:23615264; IEA
- let-607: involved in, IMP PMID:27510972; IBA
- lim-4 (LIM/homeobox protein lim-4): involved in, IMP PMID:16168406; IBA
- lin-29: involved in, IMP (has input col-38; has input col-49; has input col-71) PMID:29604168; IBA
- mes-2 (Histone-lysine N-methyltransferase mes-2): involved in, ISS PMID:12698291
- mxl-3 (Protein mxl-3): involved in, IDA PMID:19632181
- nhr-10 (Nuclear hormone receptor family member nhr-10): involved in, IMP PMID:30625328; IBA
- nhr-23 (Nuclear hormone receptor family member nhr-23): involved in, IMP (has input dpy-2; has input dpy-3; has input dpy-7; has input dpy-8; has input wrt-1) PMID:21910973; IBA
- nhr-68 (NR LBD domain-containing protein;Nuclear hormone receptor family member nhr-68): involved in, IMP PMID:30625328; IBA
- pha-2 (Homeobox protein HEX homolog pha-2): involved in, IMP PMID:15282157; IBA
- pop-1 (Protein pop-1): involved in, IBA; ISS PMID:7585963
- pros-1 (Homeobox protein prospero homolog 1): involved in, IBA; ISS PMID:7909177
- rnt-1: involved in, IMP PMID:17933794
- sbp-1 (Processed sterol regulatory element binding protein sbp-1): involved in, IDA PMID:19632181; IBA
- sem-4 (Spalt-like protein sem-4): involved in, IMP (has input skn-1; part of response to oxidative stress) PMID:32718932; IBA
- smrc-1 (SWI/SNF-related matrix-associated actin-dependent regulator of chromatin subfamily A-like protein 1 homolog): involved in, ISS
- spr-4 (Suppressor of presenilin protein 4): involved in, IMP PMID:24670762; IBA
- sur-2: involved in, IMP PMID:20042118; IBA
- swsn-2.2 (SWI/SNF chromatin-remodeling accessory subunit 2): involved in, ISS; IBA
- tbx-2 (T-box protein 2): involved in, IBA; ISS PMID:7774921
- tbx-7 (Putative T-box protein 7): involved in, IBA; ISS PMID:7774921
- tbx-8: involved in, IBA; ISS PMID:7774921
- tbx-9: involved in, IBA; ISS PMID:7774921
- tlk-1 (Protein kinase domain-containing protein;Serine/threonine-protein kinase tousled-like 1): involved in, IMP PMID:14614817
- unc-42 (Homeobox protein unc-42): involved in, IMP (has input unc-17; has input glr-1; has input glr-2; has input glr-5; has input glr-4) PMID:34165428; IBA
- unc-62 (Homeobox protein unc-62): involved in, IMP PMID:30956009; IMP PMID:31675356
- vab-3 (Paired box protein 6 homolog): involved in, IMP PMID:30890567; IBA
- zfp-1 (Zinc finger protein zfp-1): involved in, NAS PMID:23806335; IBA

Genes annotated directly: involved in, IBA (352):
ada-2 ahr-1 alr-1 arid-1 atf-4 atf-6 baz-2 bcl-11 bed-1 bed-3 blmp-1 bro-1 btbz-2 C04F5.9 C06A6.2 C09F5.3 C10A4.1 C27A2.7 C34B4.2 C34H4.5 C41D11.3 C53D6.6 camt-1 ccct-1 cdc-5L
cec-7 ceh-10 ceh-100 ceh-14 ceh-16 ceh-17 ceh-18 ceh-2 ceh-21 ceh-23 ceh-30 ceh-31 ceh-32 ceh-33 ceh-34 ceh-38 ceh-39 ceh-41 ceh-43 ceh-44 ceh-45 ceh-48 ceh-49 ceh-5 ceh-51
ceh-53 ceh-57 ceh-58 ceh-6 ceh-74 ceh-8 ceh-83 ceh-87 ceh-88 ceh-89 ceh-9 ceh-93 ceh-99 ces-1 che-1 cky-1 crh-2 ctbp-1 dac-1 daf-14 daf-16 daf-3 dmd-10 dmd-4 dmd-5
dmd-6 dmd-7 dmd-8 dmd-9 dpy-20 dsc-1 duxl-1 egl-13 egl-38 egl-43 egl-44 egrh-1 egrh-2 egrh-3 ehn-3 eyg-1 F26A10.2 F28F8.7 F47E1.20 F53C11.5 F56D1.1 F58G1.2 fezf-1 fkh-10 fkh-2
fkh-3 fkh-4 fkh-6 fkh-7 fkh-8 fkh-9 gei-17 gei-3 gei-8 gfl-1 gldi-8 H16D19.3 ham-2 hbl-1 hinf-1 hlh-10 hlh-11 hlh-12 hlh-13 hlh-19 hlh-28 hlh-29 hnd-1 hrpk-1 hsf-1
irx-1 K09A11.1 K11D2.4 klf-2 klf-3 klu-1 klu-2 let-381 let-391 let-526 lim-6 lin-11 lin-31 lin-48 lin-49 lin-9 lsl-1 lst-5 lsy-12 lsy-27 M03D4.4 mab-3 mab-9 madf-10 madf-11
madf-2 madf-3 madf-4 madf-5 madf-8 madf-9 maf-1 mbr-1 mdl-1 mdt-21 mdt-31 mec-3 mig-32 miz-1 mls-1 mls-2 mml-1 mnm-2 mrg-1 mxl-2 mys-4 nfi-1 nfki-1 nfya-1 nfya-2
nfyb-1 nfyc-1 nhr-1 nhr-100 nhr-101 nhr-104 nhr-108 nhr-109 nhr-114 nhr-116 nhr-118 nhr-12 nhr-120 nhr-122 nhr-129 nhr-135 nhr-136 nhr-137 nhr-14 nhr-141 nhr-146 nhr-147 nhr-148 nhr-149 nhr-152
nhr-153 nhr-154 nhr-16 nhr-168 nhr-17 nhr-173 nhr-176 nhr-199 nhr-204 nhr-205 nhr-206 nhr-207 nhr-208 nhr-209 nhr-221 nhr-237 nhr-238 nhr-239 nhr-25 nhr-258 nhr-273 nhr-28 nhr-286 nhr-3 nhr-35
nhr-36 nhr-38 nhr-40 nhr-41 nhr-42 nhr-43 nhr-47 nhr-49 nhr-53 nhr-57 nhr-6 nhr-60 nhr-64 nhr-69 nhr-70 nhr-71 nhr-76 nhr-86 nhr-87 nhr-91 nhr-92 nhr-93 npax-2 npax-3 odr-7
pag-3 pat-9 pax-1 pax-2 pax-3 pes-1 pha-4 phf-14 phf-15 php-3 plp-1 plp-2 pqm-1 pygo-1 pzf-1 R10E4.11 rcor-1 rtfo-1 ruvb-1 ruvb-2 saeg-1 scrt-1 sdc-1 sdz-12 sea-1
sma-2 sma-3 sma-4 sma-9 sna-1 snai-1 snfc-5 spr-1 sprp-4 sptf-2 sptf-3 sta-1 sta-2 swsn-6 swsn-9 syd-9 szy-5 T07D10.3 T12G3.2 tab-1 tag-68 tbx-11 tbx-30 tbx-31 tbx-32
tbx-33 tbx-34 tbx-35 tbx-36 tbx-37 tbx-38 tbx-39 tbx-40 tbx-41 tbx-42 tbx-43 tra-4 ttx-1 ttx-3 unc-130 unc-3 unc-30 unc-39 unc-4 unc-86 unc-98 vab-15 vab-7 wdr-5.1 Y105C5A.1
Y105C5A.15 Y105E8B.7 Y37E11B.1 zfh-2 zfp-2 zip-11 zip-2 zip-3 zip-4 zip-5 zip-8 zip-9 ZK1127.3 ZK546.5 znf-236 ztf-1 ztf-15 ztf-16 ztf-17 ztf-23 ztf-25 ztf-27 ztf-28 ztf-29 ztf-3
ztf-6 ztf-8

Genes annotated directly: involved in, IEA (53):
- mdt-19
- cdk-9 (putative cyclin-dependent kinase 9)
- elt-1
- daf-12 (Nuclear hormone receptor HR3;Nuclear hormone receptor family member daf-12)
- C30G4.4 (TSC22 domain family protein 1;TSC22 domain family protein 1-like;TSC22 domain family protein 3)
- ham-1 (Stork-head box protein ham-1)
- ssup-72
- mdt-22
- let-49
- nob-1 (Homeobox protein nob-1)
- mdt-18
- tsct-2 (Flocculation protein FLO11;Serine-rich adhesin for platelets)
- hlh-6 (Helix-loop-helix protein 6)
- mdt-11
- pal-1 (Homeobox protein pal-1)
- ceh-12 (Homeobox domain-containing protein;Homeobox protein ceh-12)
- elt-7
- eor-1 (C2H2-type domain-containing protein;Zinc finger protein)
- cyh-1 (Cyclin-H)
- tsct-1 (Protein tsct-1)
- cit-1.1 (Cyclin-T1.1)
- ceh-1 (Homeobox protein ceh-1)
- end-1 (GATA-type domain-containing protein)
- egl-18
- ccnk-1 (Cyclin-like domain-containing protein)
- let-19
- rpap-2
- mdt-10
- cdk-7 (Cyclin-dependent kinase 7)
- dpy-22
- ceh-19 (Homeobox protein ceh-19)
- nhr-67 (Nuclear hormone receptor family member nhr-67)
- ceh-13 (Homeobox protein ceh-13)
- nhr-48 (Nuclear hormone receptor family member nhr-48;Nuclear receptor domain-containing protein)
- end-3 (GATA-type domain-containing protein)
- elt-2
- F21A9.2 (C2H2-type domain-containing protein)
- ceh-62 (Homeobox protein ceh-62)
- mnat-1 (CDK-activating kinase assembly factor MAT1)
- cdk-1 (Cyclin-dependent kinase 1)
- cic-1 (Cyclin-C)
- spt-5
- cyl-1 (Cyclin L homolog cyl-1)
- lin-35 (Retinoblastoma-like protein homolog lin-35)
- W04A8.1 (BRCT domain-containing protein;protein-serine/threonine phosphatase)
- ceh-63 (Homeobox protein ceh-63)
- cit-1.2 (Cyclin-T1.2)
- elt-4
- elt-6
- scpl-1 (CTD small phosphatase-like protein 1)
- mab-31 (Male abnormal protein mab-31)
- cdk-8 (Cyclin-dependent kinase 8)
- hlh-3 (Helix-loop-helix protein 3)

Genes annotated directly: involved in, IBA; IEA (8):
ceh-22, ceh-24, ceh-36, ceh-54, ceh-7, cog-1, dve-1, zag-1

Genes annotated directly: involved in, IEA; IBA (29):
epc-1 mdt-4 atf-8 C52B9.19 ets-4 efl-3 rgr-1 ets-8 mdt-8 mdt-20 zip-6 ets-5 sknr-1 cfi-1 grh-1 F19F10.1 nurf-1 ets-9 skn-1 mdt-6 svh-5 ets-7 ast-1 fos-1 lin-1
ces-2 efl-1 mdt-17 elf-1

Complexes and other annotated entities (3):
- ZFP-1(AF10)/DOT-1 complex: involved in, NAS PMID:23806335
- E2F2-DP1 transcription factor complex: involved in, NAS PMID:11463372
- E2F1-DP1 transcription factor complex: involved in, IEA

Further genes annotated to more specific terms (201):
akir-1 apr-1 aptf-1 aptf-2 aptf-3 aptf-4 atf-2 athp-1 attf-5 bar-1 bnc-1 btf-1 C05C9.3 C16C10.8 cbp-1 ccf-1 cdc-73 cdk-12 cec-10 ceh-20 ceh-40 cep-1 clk-1 cmk-1 cnd-1
crtc-1 csb-1 daf-1 daf-2 daf-4 daf-5 daf-6 daf-7 daf-8 dbl-1 dcp-66 dmd-3 dop-3 dro-1 egl-46 egl-5 ekl-4 ell-1 F10E7.11 F36F2.1 fcp-1 flcn-1 gmeb-1 gmeb-2 gmeb-3
gtf-2F1 hda-1 hda-2 hda-3 hda-4 his-1 his-10 his-14 his-18 his-26 his-28 his-31 his-37 his-38 his-46 his-5 his-50 his-56 his-60 his-64 his-67 hizr-1 hlh-16 hlh-17 hlh-25
hlh-26 hlh-27 hlh-31 hlh-32 hmg-1.2 hmp-2 hsr-9 ire-1 isw-1 jun-1 ldb-1 let-418 let-711 lim-7 lin-14 lin-22 lin-26 lin-32 lin-37 lin-39 lin-40 lin-41 lin-59 lpin-1 mab-5
mbd-2 mcrs-1 med-1 med-2 mef-2 mes-6 met-1 met-2 mpk-1 mxl-1 mys-1 nfx-1 ngn-1 nhr-111 nhr-2 nhr-229 nhr-236 nhr-66 nhr-7 nhr-8 nhr-80 nhr-85 nsy-1 nsy-7 ntl-11
ntl-2.1 ntl-3 ntl-4 ntl-9 odd-1 pcaf-1 peb-1 picd-1 pie-1 pmk-1 pos-1 pqn-15 pqn-21 pqn-73 prdx-2 ref-1 ref-2 rha-1 rpt-4 sam-10 sdc-2 sdc-3 sea-2 sek-1 sel-7
sel-8 sem-2 set-1 set-16 sex-1 sin-3 sir-2.4 sma-6 smo-1 smrd-1 sox-2 sox-3 sox-4 spat-3 spe-44 sumv-2 swsn-4 sys-1 T07F8.4 T13F2.2 T26A8.4 taf-10 taf-3 taf-9 tag-243
tax-2 tax-4 tir-1 tlf-1 tlp-1 tra-1 trr-1 uba-1 ubc-9 unc-120 unc-37 unc-55 uri-1 vab-23 wdr-23 wrm-1 xbp-1 Y39E4B.6 Y75B7B.2 yap-1 zfp-3 zgpa-1 ZK930.2 ztf-11 ztf-14
ztf-2

GO term: regulation of transcription by RNA polymerase II
Any process that modulates the frequency, rate or extent of transcription mediated by RNA polymerase II.
Identifier: GO:0006357
Synonyms: regulation of transcription from Pol II promoter; regulation of transcription from RNA polymerase II promoter
Parent terms: is a regulation of DNA-templated transcription
Regulates: regulates transcription by RNA polymerase II
Child terms with annotated genes: negative regulation of transcription by RNA polymerase II (131); positive regulation of transcription by RNA polymerase II (278); regulation of transcription initiation by RNA polymerase II (4)
